anemia, aplastic; aplastic anemia
Homo sapiens, Harmonizome dataset GAD Gene-Disease Associations

disease cluster belonging to disease group hematological (Genetic Association Database)

Set type: disease
Association: gene-disease associations curated from genetic association studies
Measurement: genetic association by data aggregation from genome-wide association and other genetic association studies

Genes (7):
CYP1A1, GSTM1, GSTT1, HLA-B, HLA-DRB1, IFNG, TNF
